BEND3 (Homo sapiens): relations recorded in curated interaction databases

BEND3 interacts with AIM2 (IntAct/BioGRID) [PMID 25665578]; ALPP (HPRD) [PMID 17000644]; ARL16 (BioGRID) [PMID 35844135]; ARL4D (BioGRID) [PMID 35844135]; ASF1A (BioGRID) [PMID 34079125]; B3GALT5 (HPRD) [PMID 17000644]; BARD1 (BioGRID) [PMID 22990118]; BAZ2A (BioGRID) [PMID 26100909]; C8orf82 (BioGRID) [PMID 32877691]; CENPA (BioGRID) [PMID 34079125]; CENPQ (BioGRID) [PMID 33961781]; CEP135 (IntAct) [PMID 35709258]; CERK (BioGRID) [PMID 33961781]; CFAP97 (IntAct/BioGRID) [PMID 26496610]; CHCHD1 (BioGRID) [PMID 32877691]; CHD4 (BioGRID) [PMID 28977666]; CHD8 (HPRD) [PMID 17000644]; CIC (BioGRID) [PMID 29844126]; CIT (BioGRID) [PMID 31586073]; COX8A (BioGRID) [PMID 34079125]; CPSF1 (BioGRID) [PMID 29395067]; DCAF12 (BioGRID) [PMID 37689310]; DCAF4 (BioGRID) [PMID 37689310]; DDX39A (BioGRID) [PMID 32393512]; DENND5A (BioGRID) [PMID 33961781].
BEND3 interacts with DHX30 (HPRD) [PMID 17000644]; DHX40 (BioGRID) [PMID 34079125]; DPY30 (IntAct/BioGRID) [PMID 32296183]; EZH2 (BioGRID) [PMID 27634302]; FAM161A (IntAct/BioGRID) [PMID 25416956]; FAM81A (BioGRID) [PMID 33961781]; FEV (IntAct/BioGRID) [PMID 35140242]; FHIP1B (IntAct) [PMID 34882091]; FMO2 (BioGRID) [PMID 22242598]; FOXP3 (IntAct/BioGRID) [PMID 25609649]; GATA1 (IntAct/BioGRID) [PMID 35140242]; GATA3 (IntAct/BioGRID) [PMID 35140242]; GATA4 (BioGRID) [PMID 35182466]; GATAD2A (BioGRID) [PMID 33961781]; GRHL1 (IntAct) [PMID 35013237]; H2BC21 (HPRD) [PMID 17000644]; H4C1 (BioGRID) [PMID 30804502]; H4C11 (BioGRID) [PMID 30804502]; H4C12 (BioGRID) [PMID 30804502]; H4C13 (BioGRID) [PMID 30804502]; H4C14 (BioGRID) [PMID 30804502]; H4C15 (BioGRID) [PMID 30804502]; H4C16 (BioGRID) [PMID 30804502]; H4C2 (BioGRID) [PMID 30804502]; H4C3 (BioGRID) [PMID 30804502].
BEND3 interacts with H4C4 (BioGRID) [PMID 30804502]; H4C5 (BioGRID) [PMID 30804502]; H4C6 (BioGRID) [PMID 30804502]; H4C8 (BioGRID) [PMID 30804502]; H4C9 (BioGRID) [PMID 30804502]; HDAC1 (IntAct/BioGRID) [PMID 23752268, 34709266, 35271311]; HDAC2 (BioGRID) [PMID 35271311]; HSBP1 (BioGRID) [PMID 33961781]; IMMP2L (IntAct/BioGRID) [PMID 31617661]; INSYN1 (BioGRID) [PMID 33961781]; KANSL3 (BioGRID) [PMID 33961781]; KDM1A (BioGRID) [PMID 34709266]; KLF16 (IntAct/BioGRID) [PMID 35140242]; KRT37 (BioGRID) [PMID 33961781]; KRT38 (BioGRID) [PMID 33961781]; MAP7 (BioGRID) [PMID 33961781]; MAP7D2 (IntAct/BioGRID) [PMID 28514442, 33961781]; MCRS1 (IntAct/BioGRID) [PMID 32296183]; MDC1 (IntAct/BioGRID) [PMID 29656893]; MKI67 (IntAct/BioGRID) [PMID 26949251]; MORN4 (IntAct/BioGRID) [PMID 25416956, 32296183]; MRPS26 (BioGRID) [PMID 32877691]; MTA2 (BioGRID) [PMID 33961781]; MTA3 (BioGRID) [PMID 33961781]; MYB (IntAct/BioGRID) [PMID 35140242].
BEND3 interacts with NFATC1 (IntAct/BioGRID) [PMID 25609649]; NFATC2 (BioGRID) [PMID 27637333]; NOL6 (BioGRID) [PMID 33961781]; NTRK1 (BioGRID) [PMID 25921289]; NUP43 (BioGRID) [PMID 37689310]; PARP1 (BioGRID) [PMID 34079125]; PAX6 (IntAct/BioGRID) [PMID 35140242]; PDIA6 (IntAct/BioGRID) [PMID 30021884]; PHF21A (BioGRID) [PMID 34709266]; PIWIL4 (BioGRID) [PMID 33961781]; POC1A (BioGRID) [PMID 33961781]; POLR1E (BioGRID) [PMID 34079125]; POLR1G (BioGRID) [PMID 34079125]; POLRMT (BioGRID) [PMID 33961781]; RANBP9 (BioGRID) [PMID 35833506]; RANGAP1 (HPRD) [PMID 17000644]; RBBP4 (BioGRID) [PMID 37689310]; RBBP7 (BioGRID) [PMID 37689310]; RBPJ (BioGRID) [PMID 33961781]; RCOR1 (BioGRID) [PMID 34709266]; RIOK2 (IntAct/BioGRID) [PMID 23455922]; RNF169 (IntAct) [PMID 21252943]; RPS2 (BioGRID) [PMID 33961781]; RRP7A (BioGRID) [PMID 33961781]; SIRT7 (BioGRID) [PMID 22586326].
BEND3 interacts with SLFN5 (BioGRID) [PMID 33961781]; SMARCA5 (BioGRID) [PMID 26100909]; SMARCAD1 (BioGRID) [PMID 21549307]; SNRNP40 (BioGRID) [PMID 37689310]; SNX1 (BioGRID) [PMID 33961781]; SP110 (BioGRID) [PMID 31753913]; STOM (HPRD) [PMID 17000644]; SUMO1 (IntAct/HPRD) [PMID 17000644]; SUMO2 (HPRD) [PMID 17000644]; SUMO3 (IntAct) [PMID 17000644]; TERF2IP (BioGRID) [PMID 34079125]; TIMM17A (HPRD) [PMID 17000644]; TIPARP (BioGRID) [PMID 35439318]; TLK2 (IntAct) [PMID 33323470]; TNIK (BioGRID) [PMID 32640226, 33961781]; TP53BP1 (BioGRID) [PMID 22990118]; TRAF4 (BioGRID) [PMID 33961781]; TRAF7 (BioGRID) [PMID 33961781]; TRIM37 (BioGRID) [PMID 32908313]; TRPS1 (BioGRID) [PMID 33961781]; TULP3 (BioGRID) [PMID 33187986]; UBTFL1 (IntAct/BioGRID) [PMID 32296183]; USP21 (IntAct/BioGRID) [PMID 19615732, 26100909]; VIRMA (BioGRID) [PMID 29507755]; VPS33A (BioGRID) [PMID 29778605].
BEND3 interacts with YTHDC1 (BioGRID) [PMID 34048709]; ZFHX3 (BioGRID) [PMID 33961781]; ZMYM2 (BioGRID) [PMID 32891193]; ZNF330 (BioGRID) [PMID 34079125]; ZNF785 (IntAct/BioGRID) [PMID 28514442, 33961781].